GO term: cyclin-dependent protein kinase activity
Species: Macaca mulatta
Database: Gene Ontology annotations
Description: Cyclin-dependent catalysis of the phosphorylation of an amino acid residue in a protein, usually according to the reaction: a protein + ATP = a phosphoprotein + ADP.
Identifier: GO:0097472
Parent terms: is a protein kinase activity
Child terms with annotated genes: cyclin-dependent protein serine/threonine kinase activity (29)
Aspect: molecular function
Evidence codes: IEA electronic annotation

Genes annotated directly (2):
- CDK10 (cyclin dependent kinase 10): enables, IEA
- CDK1 (cyclin dependent kinase 1): enables, IEA

Further genes annotated to more specific terms (27):
CCND3 CCNK CDK11 CDK12 CDK13 CDK14 CDK15 CDK16 CDK17 CDK18 CDK19 CDK2 CDK20 CDK3 CDK4 CDK5 CDK6 CDK7 CDK8 CDK9 CDKL1 CDKL2 CDKL3 CDKL5 DGKA
MOK VRK3
